Organism: Homo sapiens
Source: miEAA, miRWalk GO mature

microRNAs (7):
- hsa-let-7b-5p
- hsa-miR-103a-3p
- hsa-miR-107
- hsa-miR-26b-5p
- hsa-miR-27b-3p
- hsa-miR-335-5p
- hsa-miR-98-5p

microRNA set: GO0070989 oxidative demethylation
